# mir242

Organism: Homo sapiens
Source: Harmonizome dataset GeneRIF Biological Term Annotations
Set type: biological term
Association: gene-biological term associations from literature-supported statements describing functions of genes
Measurement: association by literature curation

Genes (7):
- MIR27A (microRNA 27a)
- MIR23A (microRNA 23a)
- MIR24-2 (microRNA 24-2)
- SPRY2 (sprouty RTK signaling antagonist 2)
- MYC (MYC proto-oncogene, bHLH transcription factor)
- BCL2 (BCL2 apoptosis regulator)
- H2AX (H2A.X variant histone)
